# hypobetalipoproteinemia

Organism: Xenopus tropicalis
Source: Alliance of Genome Resources disease annotations
Evidence codes: IEA electronic annotation

A hypolipoproteinemia characterized by permanently low levels of apolipoprotein B and LDL cholesterol resulting from an impaired ability to absorb and transport fats.

Associated genes (2):
- pcsk9 (proprotein convertase subtilisin/kexin type 9): implicated via orthology, IEA based on PCSK9 (Hsa)
- apob (apolipoprotein B): marker via orthology, IEA based on APOB (Hsa) | implicated via orthology, IEA based on APOB (Hsa)

Further genes annotated to more specific terms (5):
sar1a pitpna mttp sar1b angptl3

Identifier: DOID:1390
Synonyms: familial hypobetalipoproteinemia; FHBL; hypo beta lipoproteinemia; hypo beta lipoproteinemias; hypobetalipoproteinemias
Parent terms: is a hypolipoproteinemia
Child terms with annotated genes: chylomicron retention disease (3); familial hypobetalipoproteinemia 2 (2); familial hypobetalipoproteinemia 1 (1); abetalipoproteinemia (1)
